Organism: Rattus norvegicus
Source: Reactome, Enrichment Map gene sets
Note: members projected from human orthologs

Genes (6):
Runx3 Tead1 Tead2 Tead3 Tead4 Yap1

Pathway: RUNX3 regulates YAP1-mediated transcription
Identifier: 10186855
